GO term: mitochondrial fission
Species: Rattus norvegicus
Database: Gene Ontology annotations
Description: The division of a mitochondrion within a cell to form two or more separate mitochondrial compartments.
Identifier: GO:0000266
Synonyms: mitochondrial division
Parent terms: is a mitochondrion organization; is a organelle fission
Child terms with annotated genes: mitochondrial membrane fission (2)
Aspect: biological process
Evidence codes: HMP high-throughput mutant phenotype; IBA biological aspect of ancestor; IDA direct assay; IEA electronic annotation; ISO sequence orthology; ISS sequence or structural similarity

Genes annotated directly (19):
- Dnm1l (dynamin 1-like): acts upstream of or within, ISO | involved in, ISS; IBA; ISO
- Fis1 (fission, mitochondrial 1): involved in, IEA; ISS; IBA; ISO
- Gdap1 (ganglioside-induced differentiation-associated-protein 1): involved in, ISS; IBA; IEA; ISO
- Ggnbp1 (gametogenetin binding protein 1): involved in, ISS; ISO
- Gtpbp8 (GTP binding protein 8): involved in, ISS; IEA; ISO
- LOC120101654 (mitochondrial fission regulator 1-like): involved in, IEA
- Lpin1 (lipin 1): involved in, ISO
- Mff (mitochondrial fission factor): involved in, ISS; ISO
- Mief1 (mitochondrial elongation factor 1): involved in, ISS; ISO
- Mtfp1 (mitochondrial fission process 1): involved in, ISO
- Mtfr1 (mitochondrial fission regulator 1): involved in, ISS; IBA
- Mtfr1l (mitochondrial fission regulator 1-like): involved in, IBA
- Mtfr2 (mitochondrial fission regulator 2): involved in, IBA; ISO
- Mul1 (mitochondrial E3 ubiquitin protein ligase 1): involved in, IEA; ISO
- Pink1 (PTEN induced kinase 1): involved in, HMP PMID:25421206
- Ppp2r2b (protein phosphatase 2, regulatory subunit B, beta): involved in, IDA PMID:18940801
- Prkn (parkin RBR E3 ubiquitin protein ligase): involved in, ISS
- Slc25a46 (solute carrier family 25, member 46): acts upstream of or within, ISO | involved in, ISS; IBA; ISO
- Ucp2 (uncoupling protein 2): involved in, ISS; IEA; ISO

Genes annotated directly: acts upstream of or within, ISO (5):
Cox10, Dram1, Bcl2l13, Mir361, Abcg2
